Disease: Galloway-Mowat syndrome 5
Species: Danio rerio
Database: Alliance of Genome Resources disease annotations
Description: A Galloway-Mowat syndrome that has material basis in homozygous mutation in the TPRKB gene on chromosome 2p13.
Identifier: DOID:0080247
Synonyms: GAMOS5; TPRKB-RELATED DISORDER
Parent terms: is a Galloway-Mowat syndrome
Evidence codes: IEA electronic annotation

Associated genes (1):
- tprkb (Tp53rk binding protein): implicated via orthology, IEA based on TPRKB (Hsa)
